Gene list: CLL BCR CROSSLINKING UP
Species: Homo sapiens
Database: SignatureDB (Staudt laboratory)

Genes (57):
- AARS1
- ADM
- AKAP1
- ARID5B
- BACH2
- BCL2
- CASP3
- CCL4
- CD63
- CD72
- CD83
- CIITA
- CLEC2D
- CTLA4
- DDIT3
- DDX21
- DTX1
- DUSP2
- EGR1
- EGR3
- GARS1
- GFI1
- GNPDA1
- GPX4
- HLA-DQA1
- IFI30
- IRF4
- ITPKB
- DELE1
- KLF10
- LILRA4
- LPL
- IRAG2
- LY9
- MX1
- MYO1E
- NAB2
- NAMPT
- NCAM1
- NFKB1
- NFKBIE
- NHP2
- NME1
- NR4A3
- OAS1
- OAS3
- PAICS
- PDGFA
- PEA15
- RGS10
- SLAMF7
- SOCS5
- SPAG9
- TLK1
- TNFAIP3
- TXNRD1
- WARS1
